Brain Ischemia
Mus musculus, miEAA, miRWalk Diseases mature

microRNAs (2):
- mmu-miR-15a-5p
- mmu-miR-497a-5p
